Organism: Mus musculus (genes given as human orthologs)
Source: Harmonizome dataset MPO Gene-Phenotype Associations
Set type: phenotype
Association: gene-phenotype associations from phenotyping studies of knockout mice
Measurement: association by various assays depending on phenotype

Genes (9):
- DBH (dopamine beta-hydroxylase)
- SNAP25 (synaptosome associated protein 25)
- GPER1 (G protein-coupled estrogen receptor 1)
- CHRM3 (cholinergic receptor muscarinic 3)
- NKX2-2 (NK2 homeobox 2)
- CACNA1E (calcium voltage-gated channel subunit alpha1 E)
- IL6 (interleukin 6)
- KCNJ11 (potassium inwardly rectifying channel subfamily J member 11)
- PCSK2 (proprotein convertase subtilisin/kexin type 2)

Gene set: decreased glucagon secretion
reduction in the production or release of this hormone secreted by the alpha cells of the islets of Langerhans; it normally plays a role in regulation of blood glucose concentration, ketone metabolism, and other biochemical and physiological processes (Mammalian Phenotype Ontology, MP_0002711)
Link: http://www.informatics.jax.org/searches/Phat.cgi?id=MP:0002711
